Organism: Pseudomonas aeruginosa PAO1
Source: Gene Ontology annotations
Aspect: biological process
Evidence codes: IBA biological aspect of ancestor; IEA electronic annotation; IMP mutant phenotype

Genes annotated directly (17):
- algU (RNA polymerase sigma factor AlgU): involved in, IMP PMID:18838593
- clpP1: involved in, IMP PMID:22123702
- dsbA (thiol:disulfide interchange protein DsbA): involved in, IBA
- ftsH (cell division protein FtsH): involved in, IMP PMID:21764915
- ftsK (DNA translocase FtsK): involved in, IMP PMID:20679510; IEA
- glnK (nitrogen regulatory protein P-II 2): involved in, IMP PMID:20679510
- lon (Lon protease): involved in, IMP PMID:17259618
- mpl (UDP-N-acetylmuramate:L-alanyl-gamma-D-glutamyl-meso-diaminopimelate ligase): involved in, IMP PMID:24041903
- nuoN (NADH-quinone oxidoreductase subunit N): involved in, IMP PMID:24041903
- PA0011 (lipid A biosynthesis lauroyl acyltransferase): involved in, IMP PMID:22146126
- PA0779 (ATP-dependent protease): involved in, IMP PMID:21357290
- PA0908 (hypothetical protein): involved in, IMP PMID:20679510
- PA3533 (hypothetical protein): involved in, IMP PMID:25593012
- pfpI (protease PfpI): involved in, IMP PMID:22123702
- tonB: involved in, IMP PMID:11889114
- typA (regulatory protein TypA): involved in, IMP PMID:23570569
- wbpZ (glycosyltransferase WbpZ): involved in, IMP PMID:24474431

GO term: cellular response to antibiotic
Any process that results in a change in state or activity of a cell (in terms of movement, secretion, enzyme production, gene expression, etc.) as a result of an antibiotic stimulus. An antibiotic is a chemical substance produced by a microorganism which has the capacity to inhibit the growth of or to kill other microorganisms.
Identifier: GO:0071236
Parent terms: is a response to antibiotic; is a cellular response to chemical stimulus
